Compound: ZK93423
Species: Homo sapiens
Database: DGIdb

Targets (4):
- GABRA1 (gamma-aminobutyric acid type A receptor subunit alpha1): agonist; GuideToPharmacology
- GABRA2 (gamma-aminobutyric acid type A receptor subunit alpha2): agonist; GuideToPharmacology
- GABRA3 (gamma-aminobutyric acid type A receptor subunit alpha3): agonist; GuideToPharmacology
- GABRA5 (gamma-aminobutyric acid type A receptor subunit alpha5): agonist; GuideToPharmacology
